regulation of cell migration
Rattus norvegicus, Gene Ontology annotations

Any process that modulates the frequency, rate or extent of cell migration.

Identifier: GO:0030334
Parent terms: is a regulation of cell motility
Regulates: regulates cell migration
Child terms with annotated genes: regulation of leukocyte migration (250); regulation of endothelial cell migration (248); regulation of epithelial cell migration (79); regulation of fibroblast migration (48); regulation of smooth muscle cell migration (139); directional guidance of interneurons involved in migration from the subpallium to the cortex (2); positive regulation of cell migration (673); negative regulation of cell migration (394); regulation of neuroblast migration (1); regulation of cell migration involved in somitogenic axis elongation (1); regulation of trophoblast cell migration (18); regulation of wound healing, spreading of epidermal cells (10); regulation of glial cell migration (28); regulation of substrate-dependent cell migration, cell attachment to substrate (3); regulation of cell chemotaxis to fibroblast growth factor (9); regulation of fibroblast chemotaxis (2); regulation of cardiac neural crest cell migration involved in outflow tract morphogenesis (3); regulation of mesenchymal stem cell migration (4); regulation of hematopoietic stem cell migration (2); regulation of metanephric mesenchymal cell migration (4); regulation of neuron migration (59)
Aspect: biological process
Further genes annotated only to more specific terms: 1021
Evidence codes: IBA biological aspect of ancestor; IDA direct assay; IEA electronic annotation; IMP mutant phenotype; ISO sequence orthology; ISS sequence or structural similarity

Genes annotated directly (8):
- Akt1 (AKT serine/threonine kinase 1): involved in, IMP PMID:17109063; ISO
- Ccr5 (C-C motif chemokine receptor 5): involved in, IMP PMID:20940264
- Plxna2 (plexin A2): involved in, IBA; IEA; ISO
- Plxnd1 (plexin D1): involved in, IBA; IEA; ISO
- Rac1 (Rac family small GTPase 1): acts upstream of or within, ISO | involved in, ISS; IBA; ISO
- Sdc3 (syndecan 3): involved in, IDA PMID:24555114
- Slk (STE20-like kinase): involved in, ISS; IBA; ISO
- Wdr44 (WD repeat domain 44): involved in, IMP PMID:10464283

Genes annotated directly: acts upstream of or within, ISO (29):
Cdk5, Gsx2, Itgb3, Unc5c, Stmn1, Gna13, Apc, Nck1, Map3k1, Tff2, Vcl, Smarca4, Ccr2, Epha3, Ajuba, Cxcl12, Cdkn1b, Mmp3, Ntn1, Mysm1, Pitx2, Cripto, Kif14, Rtn4, Mmp10,
Gab1, Edn3, B4galt1, Phlda2

Genes annotated directly: involved in, IBA (29):
AABR07029741.3 Amotl1 Amotl2 Cort Fgf1 Fgf10 Fgf16 Fgf17 Fgf18 Fgf19 Fgf2 Fgf20 Fgf23 Fgf3 Fgf4 Fgf5 Fgf7 Fgf9 LOC120094392 Plxna3 Plxna4 Plxnb1 Plxnb2 Rac3 Tmsb10
Tmsb10l2 Tmsb15a Tmsb15b2 Tmsb4xl2

Genes annotated directly: involved in, ISO (21):
- Bex4 (brain expressed, X-linked 4)
- Cyrib (CYFIP related Rac1 interactor B)
- Dock10 (dedicator of cytokinesis 10)
- Enpp2 (ectonucleotide pyrophosphatase/phosphodiesterase 2)
- Frmd5 (FERM domain containing 5)
- Kif2a (kinesin family member 2A)
- Ldb2 (LIM domain binding 2)
- Lmna (lamin A/C)
- Lmo4 (LIM domain only 4)
- Meak7 (MTOR associated protein MEAK7)
- Mink1 (misshapen-like kinase 1)
- Mir21 (microRNA 21)
- Plekhg3 (pleckstrin homology and RhoGEF domain containing G3)
- Prkx (protein kinase cAMP-dependent X-linked catalytic subunit)
- Spata13 (spermatogenesis associated 13)
- Tnr (tenascin R)
- Ttbk2 (tau tubulin kinase 2)
- Usp17l8 (ubiquitin specific peptidase 17 like family member 8)
- Usp17la (ubiquitin specific peptidase 17-like A)
- Usp17la2 (ubiquitin specific peptidase 17-like a2)
- Usp17lh (ubiquitin specific peptidase 17 like H)

Genes annotated directly: involved in, IEA; ISO (9):
Camsap3 Tmigd1 Ldb1 Rcc2 Notch1 Flna Tnn Adgrg3 Rig1

Genes annotated directly: involved in, ISS; ISO (7):
Macf1, Nexn, Rock1, Ceacam1, Srcin1, Rhoa, Tbccd1

Genes annotated directly: involved in, ISS; IEA; ISO (5):
Krt5, Srgap2, Mgat3, Erbb4, Hace1

Genes annotated directly: involved in, IEA (9):
- Crkl (CRK like proto-oncogene, adaptor protein)
- Epha2 (Eph receptor A2)
- Lama1 (laminin subunit alpha 1)
- Lama2 (laminin subunit alpha 2)
- Lama3 (laminin subunit alpha 3)
- Lama4 (laminin subunit alpha 4)
- Lama5 (laminin subunit alpha 5)
- Rhob (ras homolog family member B)
- Thy1 (Thy-1 cell surface antigen)

Genes annotated directly: acts upstream of or within, ISO | involved in, IBA (4):
Amot, Abi3, Sst, Tmsb4x

Genes annotated directly: acts upstream of or within, ISO | involved in, IEA (4):
- Cxcr4 (C-X-C motif chemokine receptor 4)
- Pax6 (paired box 6)
- Pecam1 (platelet and endothelial cell adhesion molecule 1)
- Tek (TEK receptor tyrosine kinase)
